# Fentanyl Action Pathway

Organism: Mus musculus
Source: PathWhiz, Enrichment Map gene sets
Note: members projected from human orthologs

Genes (25):
Slc6a3, Pomc, Htr1a, Cacnb1, Oprm1, Cacna1a, Grin1, Grin2a, Atp1b1, Chrnb2, Kcnd2, Slc6a4, Scn1b, Scn10a, Atp1a2, Atp1b3, Chrna4, Atp1a1, Atp1b2, Pcsk2, Cacna2d2, Slc6a2, Atp1a3, Adra1a, Drd1

Identifier: PW000421
